Term: bone marrow (part 3 of 3)
Species: Sus scrofa
Database: TISSUES (Jensen lab), experiments channel; confidence from 1 to 5
Description: The soft, fatty, vascular tissue that fills most bone cavities and is the source of red blood cells and many white blood cells.
Identifier: BTO:0000141
Parent terms: part of skeletal system
Aspect: BrendaTissueOBO

Genes annotated directly: confidence 1, Array, continued:
BCL2L1, CPED1, IGSF3, EXTL3, SRP9, IP6K1, RPL24, TANC2, ANP32A, LRPPRC, GLCCI1, LOC100522569, SRSF2, ZNF862, RCAN1, SLC5A9, CENPW, LOC100525471, PTPRA, ssc-miR-139-5p, ADK, MBNL2, LOC100516631, GOLIM4, TRPC1,
TMEM41A, HDAC1, CHMP5, LOC100512195, PPP2R2A, NDUFA12, LIMS1, SEMA3C, ATP6V1C1, A0A286ZS34_PIG, ZMYM2, ANKRD1, HVCN1, PHC3, OR4K2, TIMCC, CERS2, IYD, TTC7B, TWF2, TACC1, INPP4A, SHC1, CREBZF, CNOT6L,
HELLS, MYO1B, ZC3H13, OR51E1, LRR1, MAP4K4, BAG5, NR4A3, TRDMT1, TMEM254, LEMD3, FAIM2, SLC4A1, SRSF10, TLN1, WDR70, CCDC66, MYCBP2, SUPV3L1, CIDEC, PEG3, ATP2C1, LCP2, SLC2A8, PSMB1,
CEBPZ, ERGIC2, PDZD8, KLF8, MEGF6, UTP4, COPZ2, ABRA, SLC71A1, NOL3, CAMTA2, LOC100624152, PARP8, LOC100515551, PCM1, SRC, ELF2, SEC63, TMEM170B, MFSD6, ENDOD1, UBE2K, ODR4, SAMD8, ILK,
SEC23A, CTSS, SYNGR1, STX17, CCN2, ENPP4, ANKRD10, CDK16, MTSS1, RBBP6, NFKB1, FRZB, PHACTR3, DLL1, ACTN4, FZD5, LOC100124654, MAPK10, DENND2D, MAPK1IP1L, SLC25A36, GLYCTK, DOCK10, DPYD, TIMP1,
TMEM37, AZIN2, DLK2, RB1, SH3PXD2B, SURF4, TREM1, CD276, TMEM248, PAPOLA, UBALD2, TUT4, SLC39A7, NXF1, TTLL10, TKT, FUS, CRBN, ZNRF2, RFX7, CHD4, CYP3A22, UBASH3B, RNF111, PGP,
CHGA, PCSK1N, SCLY, AP2M1, MANBAL, NUDCD1, POLR2M, NUP153, RMND5A, SNX3, LSMEM2, ADAM10, ZNF831, COPS3, CARD10, HEYL, KLHL18, SPTB, NUP155, FKBP14, ITGB1, PBXIP1, PPARD, PCLAF, PHACTR2,
ZMYM4, PELI2, COG6, NBR1, RBBP5, ITGA3, SSBP4, POM121C, PKIG, HCN3, BRCA1, TPP2, CKAP2L, BRD3, UBXN4, PTPRB, ASB3, TMEM214, SEPTIN7, CYP2C293, ARHGEF2, WFDC5, TGM2, ACKR3, PRKCE,
RAB7A, DNAJC8, PRR13, SREBF2, MALT1, LHPP, WASF2, IRAK1, RUNX1, LMO7, GABBR1, CCDC50, MRAS, TAOK3, PLPBP, NUCB1, ADCYAP1R1, EMCN, GPR137B, SMYD2, C14H12orf43, CCR1, ITGAV, ATF6B, TAF5L,
NCKAP5L, TRAPPC9, VBP1, FXR1, ASB6, CLDN17, LYN, MBNL3, POLH, MIS18BP1, TGFBR1, MTR, PLCD4, NUDT4, GLUD1, BARD1, AMOT, ATL2, SLC8A1, ZBTB22, COPG2, MKRN1, CHMP4A, MRPL39, MECP2,
EFR3A, CWC25, LOC100157785, LOC100737816, ssc-miR-455-3p, CPT1B, VASH1, INO80D, HIRA, KCNU1, RB1CC1, DENND5A, HMBOX1, MICAL3, CNTN4, CLMN, DAAM2, AEBP2, FCHO2, BACE1, GLYR1, GLO1, SDE2, ABCE1, CSDC2,
EIF4G1, PTPRE, ABCA7, LOC100152710, C1orf21, ASNSD1, CDC25B, KATNAL1, TSPO, MIR23B, ANKRD12, PRPF40A, COMMD1, KDELR3, SIGIRR, EFHD1, ACER3, ATAD1, PHTF2, TMBIM4, PAN3, TMEM184A, SPATS2L, NKG7, ADAM12,
TAP1, HCFC2, PITPNA, NOL4L, ZMYND8, SNX7, SLC9A2, TIMM50, SERTAD3, ITGB2, NOVA1, SEC61A1, SPHK1, ENHO, NES, BRI3BP, MINPP1, BRD4, SLC19A1, NCOA2, MIR1343, SNX30, DIP2C, RGCC, UBE3C,
EIF4A3, FAM3C, YPEL5, RASGRP1, ENTREP3, NGEF, CLDN3, CEP192, GPR155, JAZF1, ARID5B, STX2, MAP2K4, RHNO1, AHSP, GARRE1, DYRK1B, SLC7A9, RBL1, NLRP7, TRA2A, CADM2, ADGRL4, CREBRF, CHST11,
SOBP, CPEB3, ZSCAN29, PABIR2, NIT1, OXR1, RPS25, DNAJA4, RHCE, AGK, MROH1, SLC41A3, ZC3H14, CNRIP1, AHCYL2, PREP, NUP210, PLCB4, MYOZ3, HEATR5A, IFI30, CPSF6, HNRNPH3, SLC30A8, ETFB,
AIF1, RNF11, CRYBB3, PBX1, CLIC4, RPS27, MYOF, BAIAP2L2, SMCP, CAMK2D, SLC2A4, PPM1A, CYSRT1, NCKAP1L, ZNF516, KLHDC7B, ITGA5, RETREG2, FBXW4, E2F4, SMARCAL1, KDM6A, VSIG10, KCNQ4, SCARB1,
LEPROT, GLIPR2, TRPS1, ETS1, SLC8B1, KDR, CPEB2, EEFSEC, YIPF1, CENPI, CAP2, DELE1, BCL9L, PSMD7, PRKCA, HAS1, MDM4, LOC100151922, NOP10, NKRF, PCSK7, TRMT6, BCLAF1, PLXNA1, LOC100518301,
PRPS1, AUTS2, MCM3AP, CRTC3, AAR2, CCDC80, C20orf194, FH, KIF16B, DEK, SZRD1, GLRX5, PRKAR1A, RAE1, RBAK, DPP10, RETREG1, DROSHA, SPNS2, CNPY3, METTL3, UBE2Q1, PRR30, DOK1, SND1,
BLOC1S2, GPRC6A, PLCD1, B3GALNT2, UTS2, UBA5, DDAH1, LOC110259001, SKA2, ATXN7, MTUS1, CDK5RAP2, SETD2, DNAJC10, GALNT1, HNRNPAB, NR3C1, ITPR2, PTDSS1, PIK3R1, RGMA, LOX, CDAN1, SESTD1, STX7,
OXA1L, DHX16, MIEF1, TTC28, MTHFD2L, ZCCHC14, CTDSPL, DCAF17, AP2A1, EMP2, H2AC20, RGS16, PHB1, MKNK1, EVI2B, SH3KBP1, CHD2, RANGAP1, UPP1, DPM1, LOC100154182, RBM47, VDAC2, RFLNA, ALDOC,
SEPTIN9, ZNF800, TMEM41B, GCA, C20orf27, HECTD1, CCSAP, CAPZA1, BICD1, DCT, ssc-miR-28-5p, TMOD3, CCSER2, LSM1, MAP1B, MIR338, CCAR1, NHS, FRS2, TXNDC12, FKBP15, ARPC5, ARPC1A, ESYT1, SACM1L,
PTH1R, PINX1, EIF4E3, DAG1, RIN3, HPGD, SOX17, MLXIP, ECHDC2, LYVE1, GLIPR1, ST8SIA1, RAB15, DGCR2, POLR2C, TADA2A, GRIN2C, MGAT4C, SYTL2, HCLS1, USP4, ATP1B1, LRRK2, ISM1, TRPM7,
LYZ, CD22, OGFOD1, SLC38A9, DAGLA, HNRNPD, MAVS, SLCO1A2, SP7, PDE5A, DESI2, CHMP2A, N4BP1, KIF21A, SUPT20H, HDGF, TXLNB, MYD88, COL12A1, NDEL1, GNB2, TMTC1, BMP5, RDX, ECE1,
FOXJ1, RNF146, GSG1L, OMA1, LOC100154323, TNKS, UGCG, TYSND1, CLK1, CHST2, RPS23, GSK3A, RYBP, MSH4, THSD4, UVRAG, SPCS2, COMT, RIT1, STX16-NPEPL1, UBE2N, MIR181B-2, IL2RG, BTBD1, COQ2,
A0A5G2QCF0_PIG, NUP62, PTPN11, CA3, ST7L, REST, REXO2, LOC100152475, SNRNP40, PIGB, MPC2, KIAA2012, PAXBP1, PNPLA2, CCNB1, DDIT4L, JCAD, CCT7, RC3H1, PSMD1, AGTR1, TMUB1, CD63, DAZL, GTPBP2,
LOC100522263, GATAD2B, FBXL5, USP32, TMEM209, GALR3, GRSF1, SENP5, STK17A, ATP7A, A0A287BQ31_PIG, VAC14, LOC100157508, SELENON, NRROS, SLC37A4, CYTH4, CDK20, MAML3, ADCY9, SLC11A1, USP2, NSL1, DIAPH3, ZDHHC17,
MXD4, WHR1, SDC4, PARD3B, KLF7, SOCS3, GNG2, CSRNP3, AP4E1, DNAJC3, F1SF13_PIG, TTC13, CRISPLD2, SLC25A35, TIAL1, SHANK1, MYBL2, IGF2BP3, NDFIP2, AUH, SLC60A1, SECISBP2L, NOL12, ASF1B, TSPYL2,
LOC100520042, TNFRSF18, MRC2, MIR195, NUP214, PFKFB4, PAEP, CTF1, XPO5, ANO10, BCL11B, DCHS1, EMC10, EPDR1, TCN2, GLTP, HP1BP3, SLA-DQB1, ARID1A, TRRAP, CTSZ, RAB11FIP5, TNS3, PPA1, LOC100624131,
TKTL2, PRORP, SCARB2, ZBP1, ZFAND3, AP3S2, LMBRD2, DNAJA2, ISG15, OMD, VPS72, CLDN4, F8A1, RAB23, MET, MCU, MIR149, EFTUD2, PCSK5, PIGC, AKIRIN1, HRH4, RAB14, RECQL5, MINK1,
ACVR1, SLC30A1, LPIN1, ANKRD28, ARHGEF3, RRP1B, NDUFS7, NDUFAB1, TFRC, ATP6V1B2, RNF170, PLEKHB2, HOXA10, GUCY2D, ABCB9, KLHL24, MRC1, KLHDC3, MEOX2, TXNDC11, PAPSS2, DAAM1, HSPBAP1, PLS3, LOC100739080,
KRT75, STAT1, ATP8B1, SLC35B4, SRGAP2, SNX13, MIRLET7A-1, ING3, LOC100516511, SMARCA2, DNHD1, CD4, RNF224, LRRTM3, NRBF2, SUFU, TMEFF2, NLK, ATG5, ssc-miR-769-3p, MIR133B, NAA15, TM7SF3, ARK2C, SUCLA2,
PPT1, AHR, C2CD5, NAGK, ASPDH, KCP, EIF1, FGG, NIFK, ITGA2, TSKU, SRSF5, SPRY1, LOC100512549, F1RXJ8_PIG, NKD1, HNRNPA2B1, MYO6, AMELX, TMEM68, ADCY1, SHOC2, RELT, POLR2B, IL1R1,
ARMCX2, PHF2, DENND6A, NFKBIA, JPH1, DUSP11, SCNM1, PTGIS, TAOK2, ACO1, PLEKHM3, ZMIZ2, AMZ2, ITGA10, MAP3K1, LOC110259006, FNBP1L, C2orf76, RAB3D, LARP4B, SSR1, ZBTB20, ENPP2, UBE2L3, VWF,
DNAJA1, CNOT2, AAMP, PHETA1, PRRC2A, CDK10, SMARCA4, DRAXIN, SEMA7A, CCDC82, CCT8, CDH2, QRICH1, VSTM2A, TEX261, LTBP1, LIMD1, OR6V1, VMP1, LOC100518330, CEP95, MESP2, A0A5G2R0J5_PIG, NAA60, SIGLEC5,
LRRC27, THRA, KRAS, SLC25A3, EPB41L2, TMEM38A, RPS8, CDH11, SF3A3, FBXW11, COL11A2, PPP1R12B, LIMA1, DYNC1LI1, TRMT10B, ARHGEF12, SNRPG, ZNF217, ST6GALNAC2, EDEM3, IDH3G, COA4, UROS, RETN, RBM5,
RNF123, FRRS1, RMDN1, NABP1, DCTD, MORF4L2, SELP, NTAN1, SLC1A3, CD200R1, UBXN1, STXBP3, STRN, IFIT2, AURKA, K7GNK3_PIG, IPO5, CHST15, PLEKHA3, CDKL5, COL22A1, ACTR1A, EPG5, PPIL4, EPC1,
AFDN, PNRC1, MAD2L1BP, CHST3, PEX5, RTCB, ITSN1, PLCB1, AGFG1, SSPN, NBN, BPNT2, AGA, MTMR3, PEBP4, ORAI3, CRKL, ARNT, CALU, SNX9, RANBP10, CD2AP, FGD6, RBPJ, VKORC1L1,
AGT, CUL1, ITSN2, TBC1D13, C1QL3, CLUH, NR4A1, PGAM1, SQOR, PDE3A, RND3, PAFAH1B1, PCNX1, MOSPD1, WNT10B, IFRD1, SLC1A5, MBTD1, HAMP, CIC, ERC1, NME7, MIER3, FDFT1, ATRAID,
MCMBP, CUL3, KCNK17, HLCS, CD69, DIO2, TRMT10A, TRIM8, SENP3, NUP98, CRAT, TP23, CORO1C, LGALSL, RPS6KA1, SLC12A7, CLPX, PSMC1, TMEM131, CRIM1, ATP13A3, SLCO3A1, EXOC1, R3HDM1, SERPINH1,
WDR59, SLC2A12, CIB1, TRAPPC8, CD3G, SNAP23, SLC30A6, SLC35A5, HDHD2, SNX17, CAVIN3, NFKBIZ, SZT2, AHNAK, KCNN4, KLF6, SGPP1, NHEJ1, XPO1, IGFBP7, PPP6R1, ITGB1BP1, CRAMP1, C16orf72, ZFP64,
RETSAT, SLA-6, CHN2, ADD2, ENG, ACOX1, ZBTB41, LOC396795, HS6ST1, LOC110258642, HCCS, WASHC4, LOC100626318, BCAT2, PREX1, MBP, PCYOX1, SLC7A7, PSMA4, PTPRD, ORC4, LRRIQ4, POLR2F, FOXN4, IQSEC1,
SUSD3, PLBD2, ITPRIP, RFC3, AKTIP, LOC102159861, PPP1R3A, PERM1, SFT2D1, STAU2, HDAC9, WWOX, GM2A, GOLGA1, MGA, DLAT, AHCTF1, CLEC7A, PITPNB, POT1, METAP2, TMC7, NAXE, NOTCH2, TM9SF3,
RPAP2, CACNG8, ATP8B4, TBC1D8B, LOC100622780, DKC1, DHFR, TCF25, FXYD6, INTS12, GANAB, SGPL1, AP2B1, LOC100152873, FAM102A, IL17F, MXI1, ZMYND11, BCL2L11, SLC39A14, DOCK5, SLC8A3, FAM178B, TMEM278, RPP40,
ERI3, TESK1, CCNY, NRXN1, CORO6, FCGR2B, RICTOR, AMT, PRPF6, OR6P1, DLEU7, EHHADH, NCSTN, TMEM63B, IKZF2, ALDH2, F1RF63_PIG, XPR1, ADAMTSL3, C2, ZBTB43, CITED2, MIR320, ATF6, LRRC45,
MYL9, RNF41, GAB1, CCT5, MYEF2, AKAP12, PRRT1, DPYSL2, DCUN1D5, FABP5, TAGLN, BMPR2, SRRT, MIR185, SMC4, PDIA6, BABAM2, RAD21, K7GKB8_PIG, ADAMTS10, ARHGAP5, HIP1R, CIITA, ASPNAT, LYZL6,
OAS2, MIR1224, RNGTT, PPP4R3B, IGF1R, PRDM4, UBE4B, SCPEP1, DENND10, KPNA3, JPT2, FEZ2, MED12L, GAMT, VPS13D, MRPL18, LOC100155759, VEZF1, PIP5KL1, FAT3, FGD4, CNN3, RERE, CTIF, GBA2,
ST6GAL1, TMBIM1, CMBL, ROCK2, HIP1, PRMT2, TCHHL1, MAPK8, HS1BP3, RNPS1, LOC102164547, SLC25A11, CDKN2C, PLAGL1, MEX3A, COX10, PLEKHM1, GNG10, TCERG1, MAP2, PPP1R15B, LIG3, ZNF770, RFWD3, C6orf89,
CAPN15, FAM76A, HDAC4, FUNDC2, ROCK1, GNAZ, YBX1, DAGLB, REV3L, RASSF2, ssc-miR-92a, ZKSCAN1, RAB40B, USP30, CNOT8, LAPTM4B, STRIP2, CMAH, PHF19, RHOJ, HK3, ABCB8, LOC100153598, FBXO28, UBE3B,
OXSR1, HDAC6, DAD1, RPL14, ANKRD52, UNC45B, CCNK, ANKRD50, NDST2, NUAK1, MMP7, UTRN, SGK1, PCNA, TMTC3, TNRC6A, PRKN, BAZ2A, NAGA, DUSP18, MIR182, PRKAG1, SNX1, CYGB, TARBP1,
SERPINB9, WAPL, MYO9A, ZFP36L2, SLC3A2, SCO1, KAT7, GMFB, IST1, VDR, TMEM33, SMTN, IL13RA1, BTRC, PLK2, MBD6, PCK1, FGD3, NR2C2, SARAF, SEM1, DCLRE1A, NCOA3, FOXN2, ANAPC16,
NCK2, RADIL, ZRANB2, TAF1, RAB11A, CNOT1, ELP3, CD5L, LOC100517649, VRK1, GLIS2, IRF2, CHEK1, MCM8, SUPT3H, SCMH1, PPIF, A0A287B6P1_PIG, PXMP4, RNF2, DERL1, LRBA, LRRC3C, PUS10, MATN4,
AKAP7, PSMF1, PTPN14, RBSN, COX4I1, HMGB2, CSF2, RGL2, RALY, SRCAP, EMSY, WDR55, TRPC4AP, STK36, LOC100156664, SOS2, TUSC3, RBM24, AGAP2, CREM, IVNS1ABP, JPH4, MNAT1, ZBTB38, CCDC71L,
MAP3K7, ACADVL, APBB2, RIF1, GJA5, NEXN, DNAJC1, PRCC, ssc-miR-1249, PHRF1, DICER1, DYNC2H1, ARF5, CCNDBP1, MIR342, UNK, RASSF8, GART, GGA1, ATP5MC3, ROMO1, GAS2L3, FOXJ3, DERL3, GPBP1,
PCYT1A, F1SDC8_PIG, TSLIG3A, DIPK1A, A0A287BDN8_PIG, RSF1, CPLANE1, COQ5, PFN1, PEX1, CAPZA2, TET3, ADAM22, THEMIS2, SEMA6D, NPPC, LOC100739719, SUSD6, ABHD13, NDFIP1, RAB30, PGD, STK38, GCLM, PLEC,
MON2, IFNGR1, SFRP1, PCF11, STOX2, COQ9, GPR52, STAT5A, HAND2, PTEN, DGKD, RNF145, CP, MAK16, AFF4, FAM168A, EIF3I, PSKH1, SCAF8, TOX4, ETS2, TPD52, VANGL2, RUNX1T1, RGPD4,
ENO1, C6H19orf33, DOP1B, AGPAT3, PDCD11, HIPK4, SMU1, AIDA, ABCF3, ASCC3, COL18A1, PRKCQ, SNX27, ATAD2B, ADORA1, THBS2, TSPAN3, PIK3AP1, MAPK6, TADA1, SH3D19, LOC100152712, HSPH1, MYO10, GPC1,
COX5B, LMOD2, SLC16A5, RMI2, SPECC1L, PDCD1LG2, RGS2, KCNQ5, LIPA, TSC22D2, TADA3, LOC100736566, PLIN4, SMPD3, OPHN1, GIT2, ND6, CMIP, GFUS, SH3BGRL, FOXO4, WDR87, A0A5G2QBT0_PIG, RNF103, ZCCHC2,
HSPD1, ATRX, PUS1, CEP350, GHITM, RPS7, UBP1, CFAP58, HACD3, SPINK4, RALGDS, ARFGAP3, ANKRD34C, CAVIN2, NTAQ1, LOC100522887, DPF2, AREL1, CADM1, HSD17B10, ECM1, SCAPER, CALCR, NRBP1, INPP5J,
TMEM263, SRPK1, FLT1, EDRF1, STAG2, BNIP2, MIR935, MAGOHB, AK1, SSB, MEF2D, CD93, PIGU, CNTF, EIF3E, NXN, STXBP5, PSPC1, NBEAL1, WWP1, CD83, IGFBP4, USP15, PHEX, LIPE,
ORMDL1, ADAMTS9, SIAE, RCOR3, LOC100157955, A0A287B6B5_PIG, CENPM, LOC100523079, HSPB8, PCDH15, DPP7, PPP6C, MTSS2, IRS1, OSTF1, WNK1, ssc-miR-296-5p, MIR324, WDR26, TNPO1, RPL32, ssc-miR-199b-5p, CACNG1, MIR874, MFGE8,
DAB1, GORASP2, WSCD1, MIR30D, TMX3, RAP1GAP2, ANTXR2, CFAP65, MYBL1, B4GALNT2, MBTPS2, POSTN, SCAF4, UBTD2, AHCY, ATG3, RAN, ADORA2A, EI24, TMEM63A, PRDX3, GYPA, KDM2A, ABRAXAS2, MAP3K2,
GPX4, ILDR1, PSMD11, SETD3, DHRS7, HS6ST2, ADAM19, BRIX1, PIGN, TIA1, GUCY1B1, SNX5, CACNA2D1, CDNF, MAPKAPK3, MAPKAPK2, ELN, LOC100623255, JPT1, DDR1, LOC100515534, RNF144A, LOC100627167, SYNE4, FAF1,
ZMIZ1, LMO3, INO80, CACUL1, ECH1, DESI1, MOSPD3, LGI3, DNAH12, SMG7, WRN, MAPKBP1, REPS1, UBR4, DISP1, UQCR10, HR, SPTLC2, IRF3, TMTC2, SEC23IP, USP40, GOLGA7, ENO4, CRYAB,
PLA2G2C, ARAF, COQ4, SUCO, KAT14, C1orf74, SLC16A10, TRMT112, IARS1, FXYD7, GFAP, ST13, HGSNAT, VAMP4, VPS35, RHBDD2, DENND4A, ANKRD44, ECE2, IMMT, SORCS1, LGALS7, CYP2D6, DHRS3, RTF1,
NR2F2, CACNG4, ZNF148, ORMDL3, IDH3A, RARRES2, F1RW79_PIG, BHLHE40, TXNDC5, UBLCP1, IGFBP2, ZNF827, CLEC2D, BOC, TWSG1, RUNX3, MMP16, PWWP3B, HSP90B1, RIC8B, PSEN1, HSPA12A, SEC24D, CLDN1, IVD,
RTTN, FICD, FOS, ANG, ST7, LCORL, HSD17B4, TTC9, HIBADH, AVPI1, ST3GAL2, MIR1271, RGL1, PLS1, GNAI3, PUM2, GOLGA3, RNASET2, LOC100624648, REXO5, ABI1, LOC100524508, BRICD5, CASK, XPO6,
FHOD3, U2SURP, ATP5PO, A0A5G2QK97_PIG, FBXO33, CHIC2, DDX18, TCAP, ERCC3, GALNT10, ASB5, MAN1A2, SAP130, CFAP70, TPX2, ACTR1B, DTNB, AP1B1, IFIT5, LZTS2, BAG3, RER1, STAU1, DAB2IP, FLNB,
CD53, HERC4, SEC22C, VPS54, CPEB4, SERBP1, BCLAF3, SESN3, NR1I2, TM4SF18, LOC100514986, NPC2, RRAGA, NPW, HEATR5B, LOC100154128, PANK2, AMD1, MX1, CREB5, GRM7, KCNC2, OSMR, SH3YL1, TAB3,
ZFHX3, FGFR1OP2, TLK1, ALOX5, CSTF1, DOCK7, DDX50, NME1, ABHD12, BSCL2, ALMS1, EPB41L4B, TCTN1, GPR107, ANXA4, DDX21, FCF1, ABCG2A, NDUFB2, HAUS6, RPS6KB1, LDLRAP1, ARMC1, PDP1, SQLE,
HSPG2, FLRT3, LOC102158693, NHERF2, KIRREL1, MITF, ATP9A, AP1G1, CAB39, KLF4, ZFPM2, DUSP2, RORA, ARPC4, KIFAP3, DYRK1A, SUPT7L, EGFL8, ACIN1, SLC25A43, OAF, CPNE3, SPAST, TPR, TGFBRAP1,
SEC11A, MSL3, SYNDIG1, CRB2, ATP9B, SDF4, SLC38A5, SERPINE1, SYN2, EIF4A2, HMG20A, F1S4M2_PIG, BTG1, RAB31, GOLGA4, GPD2, OGFRL1, MTHFR, EGFR, KRT15, EPB42, RTL1, PLA2G7, TMEM239, DGCR8,
IL6ST, SHQ1, PRR14L, PTAR1, SRSF11, TBL2, NCAM1, CNPPD1, UFD1, AMPD1, GBE1, F10, SCARA3, CLPB, SLC10A3, LOC100517129, DGKH, BTAF1, ASH1L, HMGB1, SESN1, PARVA, PLA2G3, LOC100154959, DSPP,
VGLL3, MIR105-2, CHD6, TET1, DIPK2B, IREB2, NAB2, CMAS, MMUT, PON2, POLDIP3, GFPT1, MASTL, ATP1B3, FECH, YIPF3, TSPYL1, PGM5, EIF4EBP1, NACC1, BAZ1A, SLC31A1, ZSCAN26, ZC3HAV1, BRD10,
FBXL3, CAPN2, NDUFB8, MRPS10, LOC100514860, WDR86, CD86, NPEPL1, ATF2, WWP2, LAMTOR4, CCPG1, GPR183, QPRT, PEAK1, NNT, RPE, NEXMIF, MYRIP, PES1, ANOS1-2, PLSCR4, OGN, FCHSD2, BCL6,
A0A5G2QQM5_PIG, SET, RHOH, TAS2R9, ASCC1, TEAD4, MAGED1, VEZT, LACC1, MME, ATP6AP2, CCRL2, NHSL1, ZNF706, KDM5A, CLMP, RAB8B, BMS1, CD37, CDC42SE1, ZBTB44, MED28, F1RNZ2_PIG, ANGPTL2, ZBTB47,
TEX264, MAMLD1, PCGF2, PECAM1, GOLM2, SCAI, SLC43A2, GLT8D1, UCHL5, PNP, KIF13B, SLC18A2, POLR3K, RILPL1, JTB, DDX28, IBTK, ECPAS, MCFD2, EIF2A, DYNC1LI2, ARFGEF2, ALG8, GIGYF1, SENP1,
MARF1, NDRG1, WBP1L, EFNA1, NCOA5, FUCA2, INTS6, TNRC18, VEGFA, KHDC4, INPPL1, TNFAIP3, PDCD4, LOC100524156, MYSM1, YAP1, RAB27A, SRP72, ANXA6, NAA10, MARCHF6, AVEN, NME4, HEPACAM2, TOR1AIP1,
IL17D, MIR23A, CYP21A1, SLC25A29, GZMB, OR51E2, TNFRSF11A, SNRK, SP2, LOC100515784, PLOD2, TCF4, PDIK1L, ARRB1, BACH1, NT5DC2, ANXA5, APMAP, CCNT1, EIF6, KDM5C, RAC2, ERAL1, PRKD3, CASC3,
RSPRY1, CCDC93, ANKFY1, PARM1, TBL1XR1, NME2, STK35, BLTP3A, CBL, FRAS1, CCDC69, LSM2, EP400, TMEM47, COPG1, CARF, ZDHHC3, MAPKAPK5, LOC100152940, CDC7, CCT3, FXYD5, KDM1A, TMCC2, RUBCN,
KIF2A, TMEM182, TBC1D23, LMAN1, RSC1A1, TRANK1, ASAP1, IPO9, LCLAT1, EXOSC6, P2RX5, ADGRB3, GTF2A1, HMX3, GTF2IRD1, CPLX1, MTMR7, HHAT, MPZL3, SEMA4D, ARHGEF17, FAM204A, PIM1, RNF125, HMBS,
ADGB, FNDC3B, DPAGT1, ELOB, CDK12, RASA3, CSMD1, EPX, NCEH1, ENTREP1, PSME3, NF1, PEA15, PAX2, PTPN1, SEC31A, PAPPA, ATG2B, LRRC8A, NUDT21, C12orf4, LRRN4, JARID2, TSC1, LARP4,
BTBD9, TRIM66, SLC33A2, I3LAX9_PIG, FUBP1, BAG2, ATP5F1A, NCAPD2, DPP9, RAB1A, NICN1, GPC3, MPPED2, ZYG11B, CFLAR, ARFGEF1, LRRC28, LOC102166678, CEBPA, FOXP4, MAGT1, CCNI, CDH13, EIF3A, FBP2,
TTC3, YIPF2, LPAR1, CFP, CDC42EP3, RPN1, LOC100152536, CKAP2, PKN2, TM2D2, CLIP2, KIF15, MRPS22, TMEM141, CLOCK, KLHL28, FBXO30, COG4, MBOAT2, MFNG, MMS22L, C11orf52, BBC3, CHODL, PDLIM5,
ABTB1, FBRSL1, EEF2, ISG12(A), MTARC2, AK4, ARHGEF6, PDK3, GRIA3, TYMS, POLR3A, HSP90AA1, WDFY3, TULP4, AGPS, NCS1, ARIH2, LIFR, TJP1, KLF12, PPCS, CORO1A, TTLL5, DCAF8, KDM4C,
LRRC20, ANO6, DCAF1, CRACD, SRL, LOC110258131, DDX4, OLFML2B, GTF2E2, SMARCC1, PPP1R12C, RBFOX1, PLPP4, TAB2, NGFR, CCDC97, PPP2R1A, TCEANC, PIP4K2A, SERINC1, SNRPA, SH3PXD2A, CNOT3, BASP1, GREB1L,
ZNF346, MRPS26, HUS1, LOC100156611, RET, LOC100518170, PABPN1, NFASC, PLEKHA8, HOOK3, RUVBL1, WIPF2, PLTP, LOC100154979, CDK4, LOC110258855, TAF2, CDK5RAP3, PI4KA, GID8, DCUN1D3, KLHL5, RTL6, PHETA2, SF3A1,
UBL5, MXD1, MED14, DNM3, SYAP1, LRP6, MARCHF5, RFX3, C18orf25, F1RXJ3_PIG, ADCY2, IDH3B, ENTPD7, COBLL1, SLC15A2

Genes annotated directly: confidence 2, Array (608):
A0A286ZUD7_PIG, A0A287AG00_PIG, A0A5G2QKX6_PIG, A2M, ABCB7, ABHD16A, ABLIM1, ACLY, ACO2, ACSL1, ACSS3, ACTA2, ACTG1, ACTN1, ACTN2, ACTR10, ACTR2, ACTR3, ADD3, ADGRE5, ADIPOR2, ADNP, AGER, AGL, AGPAT1,
AIMP1, AKR1A1, ALAS2, ALG10, ALG11, ALOX5AP, AMOTL1, ANKRD17, ANKRD9, ANPEP, ANXA1, ANXA11, ANXA2, AP3M1, APLP2, ARCN1, ARF1, ARHGEF9, ARID2, ARL6IP6, ARPC1B, ARPC2, ARRB2, ARRDC4, ARVCF,
ASIC1, ATAT1, ATF3, ATF4, ATF7IP, ATP11B, ATP1A1, ATP2A1, ATP2A3, ATP5F1B, ATP5IF1, ATP5MC1, ATP5MC2, ATP6V0C, ATP6V0E1, ATP6V1A, ATP8A1, ATXN1, ATXN2, B2M, BAG6, BAZ2B, BCL7C, BGLAP, BGN,
BIN1, BIRC6, BNIP3L, BRAF, BRD2, BSG, BYSL, C1QA, C1QB, C1QC, C1QTNF6, CA1, CA2, CALM1, CAP1, CAPN3, CAPZB, CASQ1, CAV1, CCDC186, CCDC25, CCND2, CCNT2, CD109, CD164,
CD177, CD36, CD47, CD55, CD68, CD84, CDC42, CDC45, CDIPT, CDS2, CFH, CHP1, CHPF2, CHRDL1, CKB, CLDND1, CLINT1, CMYA5, CNIH4, COL3A1, COL5A1, COL5A2, COL6A1, COL6A2, COL6A3,
COPA, COX5A, COX6A1, CSDE1, CSF3R, CSNK2A1, CST3, CSTB, CSTF2T, CTNNB1, CTRC, CTSB, CTSC, CTSH, CYBB, CYBRD1, CYFIP2, CYTH1, DAB2, DAZAP2, DBNDD2, DCAF7, DCN, DCTN4, DDOST,
DDR2, DDX17, DDX6, DEGS1, DES, DNAJB5, DOCK8, DTNA, DUSP1, DYNLRB1, EBF1, EEF1B2, EIF3H, EIF3K, EIF3L, EIF4EBP2, EIF4G3, EIF4H, EIF5, EIF5A, ENO3, ENPP1, EPAS1, EPB41, EPS15,
ERP44, ESD, ETV6, EXOC2, EXOC4, EXOSC7, EYA1, F11R, F13A1, F1RHI4_PIG, F1STV2_PIG, FBN1, FBXL20, FBXO21, FCER1G, FCGRT, FCN1, FCN2, FEM1B, FERMT2, FGFR2, FKBP10, FLNC, FLOT1, FOXN3,
FOXO3, FRY, FRYL, FTL, FYCO1, FYN, FZD4, G3BP1, GABARAP, GET4, GGN, GJA1, GLG1, GLUL, GNA13, GNAI2, GOT2, GPAT4, GPCPD1, GPM6B, GRN, GSC2, GSK3B, GTF2A2, GYG1,
GYS1, H1-3, H2AC12, H2AC21, H2AW, H3-3A, HACD2, HBB, HECTD2, HIF1A, HIPK1, HLA-DRA, HMGN4, HNRNPA1, HNRNPF, HNRNPL, HNRNPUL1, HP, HSD17B8, HSP90AB1, HSPA5, HSPA8, HSPB6, HTRA1, HUWE1,
I3LBH4_PIG, IBSP, ICA1L, ID2, IDH2, IGF1, IGFBP5, IKZF3, ILRUN, IRAK3, ITGB3, ITM2B, ITM2C, JCHAIN, JMJD1C, KANK4, KARS1, KIFBP, KIT, KLF5, KLHL31, KMT2A, KMT2E, KRTCAP2, LAMC1,
LAMP2, LAPTM4A, LARP1, LCN2, LCP1, LDB3, LDHB, LENG8, LGALS8, LGALS9, LGMN, LOC100127131, LOC100153340, LOC100153468, LOC100157018, LOC100158011, LOC100512873, LOC100513517, LOC100513889, LOC100514909, LOC100515348, LOC100517166, LOC100519675, LOC100524855, LOC100524999,
LOC100624650, LOC100736951, LOC102164863, LOC102165761, LOC110255221, LOC110259080, LPCAT3, LRCH4, LTA4H, LUM, LY6G5B, LYST, MAB21L3, MACF1, MAPK1, MAPRE1, MAPRE2, MAX, MBNL1, MCOLN2, MDH1, MDH2, MEAF6, MED13, MED13L,
MEF2A, MGLL, MICU2, MIR105-1, MIR107, MIR370, MIR383, MIR574, MKLN1, MLEC, MMADHC, MMP1, MMP13, MMP2, MMP9, MORF4L1, MPO, MS4A8, MSN, MTCL2, MYADM, MYBPC1, MYBPC2, MYH11, MYH8,
MYL11, MYL12A, MYOZ1, NACA, NCOA1, NDUFV3, NEB, NFE2L2, NFIB, NIBAN1, NID1, NISCH, NRAP, NRAS, NRP1, NSD3, NT5C2, NUCKS1, NUDT3, NUFIP2, OBSL1, ODF2, OLA1, OR13G1, OTUD5,
PABPC1, PAK2, PBX2, PCBP1, PCBP2, PCMTD1, PCOLCE, PDCD6IP, PDE4D, PDHA1, PDIA3, PFKFB3, PFN2, PGAM2, PGLYRP1, PGM1, PGRMC2, PHF20L1, PHIP, PHYH, PIAS1, PICALM, PIK3C3, PLD3, PLIN1,
PLP2, PLPP1, PLPP3, PLXNC1, PNRC2, POPDC1, POU2F1, PPARG, PPIA, PPIE, PPM1B, PPP1CB, PPP1CC, PPP1R12A, PPP1R2, PPP3CA, PPP3CB, PPT2, PRDM2, PRDX1, PRIMA1, PRKAB2, PRKAR2A, PRPF8, PRRC2C,
PRRT3, PRRX2, PSAP, PSENEN, PSMB4, PSMB6, PSME1, PTBP3, PTMA, PTP4A1, PTPN13, PTPRC, PTPRS, PVALB, PXK, PYGL, QKI, R3HDM2, RAB10, RAB5A, RACK1, RAD23B, RALGAPB, RBM39, RBMX,
RCSD1, RNF10, RNF4, RPL10A, RPL12, RPL34, RPL36AL, RPL4, RPL5, RPL6, RPL8, RPS12, RPS18, RPS24, RPS4X, RPS5, RPS6, RPS9, RPSA, RRBP1, RTN3, S100A11, S100A8, S100A9, SAT1,
SCD, SCD5, SDCBP, SDHA, SEL1L, SELENOF, SELENOP, SELL, SEPTIN5, SERPINB1, SERPINF1, SERTAD2, SF3B1, SGSH, SLA-2, SLA-DMA, SLA-DQA, SLA-DRB1, SLAIN2, SLC25A4, SLC25A5, SLC29A1, SLC2A3, SLC38A2, SLC40A1,
SLC6A8, SLK, SMAP2, SMYD1, SON, SPARCL1, SPI1, SPO11, SRF, SRI, SRPRA, SRRM2, ssc-miR-150, ssc-miR-181d-5p, ssc-miR-202-5p, SSR2, STAT3, STIM1, STK17B, STOM, STRADB, STT3A, SUMO2, SVIL, SYNE1,
SYNJ2BP, SYPL2, TAOK1, TBCD, TBX15, TEAD1, TENT5C, TET2, TGFBR2, THBS1, THRAP3, TIMP2, TIMP3, TLR3, TLR4, TMBIM6, TMED10, TMED2, TMEM237, TMEM45A, TMEM59, TMEM9B, TMOD4, TMSB10, TNC,
TNFRSF1B, TNNC2, TOP2A, TP53INP1, TPI1, TPM1, TRA2B, TRAK1, TRAK2, TRDN, TRIM23, TRIOBP, TRIP12, TRMO, TSC22D1, TSC22D3, TTBK1, TUBA4A, TUBB, TXNIP, TYROBP, UBA1, UBA3, UBAP2, UBB,
UBN2, UNC5B, UQCRC2, USP22, USP24, USP25, USP7, USP9X, VAPB, VCAM1, VCAN, VCL, VCP, VDAC3, VIM, VPS28, VSIG4, VSIR, WBP11, WIPF1, WSB1, XIRP2, XPO7, YBX3, YEATS2,
YWHAQ, YWHAZ, ZAR1, ZBTB17, ZEB2, ZFP36L1, ZNF652, ZYX

Genes annotated directly: confidence 3, Array (59):
- CNGB1 (cyclic nucleotide gated channel subunit beta 1)
- ND4 (NADH dehydrogenase subunit 4)
- RPL19 (ribosomal protein L19)
- ssc-miR-499-5p
- MIR328 (microRNA mir-328)
- LOC100154071
- YWHAB (tyrosine 3-monooxygenase/tryptophan 5-monooxygenase activation protein beta)
- TPM2 (tropomyosin 2)
- CXCL12 (C-X-C motif chemokine ligand 12)
- CYTB (cytochrome b)
- DDX39B (DExD-box helicase 39B)
- APP (amyloid beta precursor protein)
- ATP6 (ATP synthase F0 subunit 6)
- EEF1A1 (eukaryotic translation elongation factor 1 alpha 1)
- CFL1 (cofilin 1)
- MYH1 (myosin, heavy chain 1, skeletal muscle, adult)
- SRGN (serglycin)
- ATG4A (autophagy related 4A cysteine peptidase)
- RPS3 (ribosomal protein S3)
- LOC100737768 (hemoglobin subunit alpha-like)
- S100A12 (S100 calcium binding protein A12)
- CKM (creatine kinase, M-type)
- ACP5 (acid phosphatase 5, tartrate resistant)
- JOSD1 (Josephin domain containing 1)
- ssc-miR-10a-5p
- IGF2 (insulin like growth factor 2)
- LOC100158121-2
- TMSB4X (thymosin beta 4 X-linked)
- COL1A2 (collagen type I alpha 2 chain)
- ND2 (NADH dehydrogenase subunit 2)
- ACTA1 (actin alpha 1, skeletal muscle)
- FHL1 (four and a half LIM domains 1)
- ND1 (NADH dehydrogenase subunit 1)
- PKM (pyruvate kinase M1/2)
- ND4L (NADH dehydrogenase subunit 4L)
- ELOVL5 (ELOVL fatty acid elongase 5)
- ND3 (NADH dehydrogenase subunit 3)
- SDHB (succinate dehydrogenase complex iron sulfur subunit B)
- ACTC1 (actin alpha cardiac muscle 1)
- FN1 (fibronectin 1)
- COX1 (cytochrome c oxidase subunit I)
- ATP8 (ATP synthase F0 subunit 8)
- FKBP1A (FKBP prolyl isomerase 1A)
- GPI (glucose-6-phosphate isomerase)
- ND5 (NADH dehydrogenase subunit 5)
- SPP1 (secreted phosphoprotein 1)
- GAPDH (glyceraldehyde-3-phosphate dehydrogenase)
- ACTB (actin beta)
- PGK1 (phosphoglycerate kinase 1)
- GNAS (GNAS complex locus)
- SPARC (secreted protein acidic and cysteine rich)
- MUC13 (mucin 13, cell surface associated)
- LOC100515554 (olfactory receptor 12D1-like)
- COX2 (cytochrome c oxidase subunit II)
- NFAT5 (nuclear factor of activated T cells 5)
- JAK1 (Janus kinase 1)
- LOC100621389-5
- COX3 (cytochrome c oxidase subunit III)
- MYL1 (myosin light chain 1)
